lung adenoma
Xenopus tropicalis, Alliance of Genome Resources disease annotations

A lung benign neoplasm that derives from glandular epithelial cells.

Identifier: DOID:5386
Synonyms: adenoma of lung; pulmonary adenoma
Parent terms: is a lung benign neoplasm; is a adenoma
Evidence codes: IEA electronic annotation

Associated genes (1):
- anapc2 (anaphase promoting complex subunit 2): marker via orthology, IEA based on ANAPC2 (Hsa)
